Organism: Saccharomyces cerevisiae S288C
Source: Gene Ontology annotations
Aspect: cellular component
Further genes annotated only to more specific terms: 485
Evidence codes: EXP inferred from experiment; IBA biological aspect of ancestor; IC inferred by curator; IDA direct assay; IEA electronic annotation; IMP mutant phenotype; ISS sequence or structural similarity; NAS non-traceable author statement

Genes annotated directly (21):
- APE1 (metalloaminopeptidase APE1): located in, EXP PMID:24493041; EXP PMID:363165; EXP PMID:8601598; IEA
- ATG15 (triglyceride lipase ATG15): is active in, IDA PMID:37917025
- ATG44 (mitofissin): located in, EXP PMID:26928762; IEA
- ATR1 (borate transporter): located in, IDA PMID:19414602
- ERG10 (acetyl-CoA C-acetyltransferase): is active in, NAS PMID:28904410
- ERG20 (bifunctional (2E,6E)-farnesyl diphosphate synthase/dimethylallyltranstransferase): is active in, NAS PMID:28904410
- ERG8 (phosphomevalonate kinase): is active in, NAS PMID:28904410
- GLG1 (glycogenin glucosyltransferase GLG1): located in, ISS; IEA
- GLG2 (glycogenin glucosyltransferase GLG2): located in, ISS; IEA
- ICL1 (isocitrate lyase 1): located in, EXP PMID:17651441; EXP PMID:20457600; IEA
- IDI1 (isopentenyl-diphosphate delta-isomerase IDI1): is active in, NAS PMID:28904410
- MVD1 (diphosphomevalonate decarboxylase MVD1): is active in, NAS PMID:28904410
- NPC2 (sterol transporter): is active in, IMP PMID:41850403 | located in, IEA
- PAH1 (phosphatidate phosphatase PAH1): located in, IDA PMID:22121197
- RNY1 (ribonuclease T2): located in, IDA PMID:19332891
- SCW4 (putative family 17 glucosidase): located in, IDA PMID:23222640
- TGL1 (sterol esterase): is active in, IMP PMID:41108721 | located in, IEA
- VPS13 (membrane morphogenesis protein VPS13): located in, IDA PMID:27280386
- YFT2 (Yft2p): located in, EXP PMID:29417057; IEA
- YHC3 (amino acid transporter YHC3): is active in, IBA | located in, IEA
- YPT7 (Rab family GTPase YPT7): is active in, IBA | located in, IEA

Genes annotated directly: located in, IEA (28):
VPS33, VID22, PPN1, PHO84, PRC1, APE3, VPS16, VID24, SMN1, AMS1, ATG21, ENV11, PRB1, YDR262W, YDR131C, YCK3, VID28, VPS41, SND2, GRX6, REG1, VAM7, PEP4, ECM14, VAB2,
ENV9, PAI3, BSD2

Complexes and other annotated entities (1):
- Adapter complex AP-3: located in, IC PMID:9335339

GO term: vacuole
A closed structure, found only in eukaryotic cells, that is completely surrounded by unit membrane and contains liquid material. Cells contain one or several vacuoles, that may have different functions from each other. Vacuoles have a diverse array of functions. They can act as a storage organelle for nutrients or waste products, as a degradative compartment, as a cost-effective way of increasing cell size, and as a homeostatic regulator controlling both turgor pressure and pH of the cytosol.
Identifier: GO:0005773
Parent terms: is a intracellular membrane-bounded organelle; part of cytoplasm
Child terms with annotated genes: storage vacuole (460); lytic vacuole (460); vacuolar membrane (297); vacuolar lumen (22); autophagosome (16)
